# infantile cerebellar-retinal degeneration

Organism: Homo sapiens
Source: Alliance of Genome Resources disease annotations
Evidence codes: IAGP association of genotype and phenotype; IEA electronic annotation

A neurodegenerative disease that is characterized by onset between ages 2 and 6 months of truncal hypotonia, athetosis, seizures, and ophthalmologic abnormalities, particularly optic atrophy and retinal degeneration.

Associated genes (1):
- ACO2 (aconitase 2): implicated via orthology, IEA based on mAcon1 (Dme) | implicated, IAGP

Identifier: DOID:0050883
Synonyms: ICRD
Parent terms: is a autosomal recessive disease; is a optic atrophy; is a retinal degeneration; is a Psychomotor Disorders; is a Athetosis; is a primary cerebellar degeneration
